ELMOD2 (Homo sapiens): relations recorded in curated interaction databases

ELMOD2 interacts with APOA2 (BioGRID) [PMID 33961781]; CFTR (IntAct) [PMID 36012204]; CLRN2 (BioGRID) [PMID 33961781]; HOXC4 (IntAct/BioGRID) [PMID 21988832]; MAPT (IntAct) [PMID 35063084]; MARCHF5 (BioGRID) [PMID 34747980]; NEK4 (IntAct/BioGRID) [PMID 25798074]; RHOG (BioGRID) [PMID 12879077]; RIGI (BioGRID) [PMID 32513696]; RNF4 (BioGRID) [PMID 29180619]; TRIAP1 (BioGRID) [PMID 31536960]; TRIM67 (BioGRID) [PMID 36215168].